Yaba-like disease virus 114R protein (gene: 114R)
Homo sapiens, Enrichr library Virus-Host PPI P-HIPSTer 2020

Set type: human proteins that interact, or are predicted to interact, with a virus or viral protein
Resource: http://phipster.org/

Genes (15):
SRC, YWHAH, YWHAQ, STAT3, CTNNB1, STAT1, YWHAB, YWHAZ, CD8A, SFN, ARHGEF4, YWHAE, CSNK2A1, GRB2, YWHAG
